GO term: positive regulation of neurotransmitter uptake
Species: Homo sapiens
Database: Gene Ontology annotations
Description: Any process that activates or increases the frequency, rate or extent of the directed movement of a neurotransmitter into a neuron or glial cell.
Identifier: GO:0051582
Synonyms: positive regulation of neurotransmitter import; up regulation of neurotransmitter uptake; up-regulation of neurotransmitter uptake; upregulation of neurotransmitter uptake
Parent terms: is a regulation of neurotransmitter uptake; is a positive regulation of neurotransmitter transport
Regulates: positively regulates neurotransmitter uptake
Child terms with annotated genes: positive regulation of dopamine uptake involved in synaptic transmission (3); positive regulation of glutamate uptake involved in transmission of nerve impulse (2)
Aspect: biological process
Evidence codes: IMP mutant phenotype

Genes annotated directly (1):
- PRKN (parkin RBR E3 ubiquitin protein ligase): involved in, IMP (regulates transport of dopamine; occurs in dopaminergic neuron) PMID:22314364

Further genes annotated to more specific terms (5):
DRD2, DRD4, ITGB1, RAB3B, SLC17A8
